action potential
Homo sapiens, Harmonizome dataset GO Biological Process Annotations 2023

A process in which membrane potential cycles through a depolarizing spike, triggered in response to depolarization above some threshold, followed by repolarization. This cycle is driven by the flow of ions through various voltage gated channels with different thresholds and ion specificities. (Gene Ontology, GO_0001508)

Link: http://amigo.geneontology.org/amigo/term/GO_0001508
Set type: biological process
Association: gene-biological process associations from curated gene annotations
Measurement: association by literature curation

Genes (36):
- AKAP6 (A-kinase anchoring protein 6)
- ANK3 (ankyrin 3)
- CHRNA1 (cholinergic receptor nicotinic alpha 1 subunit)
- CHRNA4 (cholinergic receptor nicotinic alpha 4 subunit)
- CLN3 (CLN3 lysosomal/endosomal transmembrane protein, battenin)
- DMD (dystrophin)
- GNA11 (G protein subunit alpha 11)
- GNA14 (G protein subunit alpha 14)
- GNA15 (G protein subunit alpha 15)
- GNAQ (G protein subunit alpha q)
- GPER1 (G protein-coupled estrogen receptor 1)
- KCNA1 (potassium voltage-gated channel subfamily A member 1)
- KCNA2 (potassium voltage-gated channel subfamily A member 2)
- KCNB1 (potassium voltage-gated channel subfamily B member 1)
- KCND2 (potassium voltage-gated channel subfamily D member 2)
- KCNE1 (potassium voltage-gated channel subfamily E regulatory subunit 1)
- KCNE2 (potassium voltage-gated channel subfamily E regulatory subunit 2)
- KCNE3 (potassium voltage-gated channel subfamily E regulatory subunit 3)
- KCNE4 (potassium voltage-gated channel subfamily E regulatory subunit 4)
- KCNE5 (potassium voltage-gated channel subfamily E regulatory subunit 5)
- KCNH2 (potassium voltage-gated channel subfamily H member 2)
- KCNH6 (potassium voltage-gated channel subfamily H member 6)
- KCNH7 (potassium voltage-gated channel subfamily H member 7)
- KCNJ2 (potassium inwardly rectifying channel subfamily J member 2)
- KCNMB2 (potassium calcium-activated channel subfamily M regulatory beta subunit 2)
- KCNMB3 (potassium calcium-activated channel subfamily M regulatory beta subunit 3)
- KCNMB4 (potassium calcium-activated channel subfamily M regulatory beta subunit 4)
- KCNQ1 (potassium voltage-gated channel subfamily Q member 1)
- LOC102723475 (potassium voltage-gated channel subfamily E regulatory subunit 1B)
- MYH7B (myosin heavy chain 7B)
- SCN3B (sodium voltage-gated channel beta subunit 3)
- SCN4A (sodium voltage-gated channel alpha subunit 4)
- SCN5A (sodium voltage-gated channel alpha subunit 5)
- SLC4A3 (solute carrier family 4 member 3)
- SRI (sorcin)
- YWHAH (tyrosine 3-monooxygenase/tryptophan 5-monooxygenase activation protein eta)
